Organism: Mus musculus
Source: Gene Ontology annotations
Aspect: biological process
Evidence codes: IEA electronic annotation; ISO sequence orthology

Genes annotated directly (3):
- Bmp4 (bone morphogenetic protein 4): involved in, IEA
- Gja1 (gap junction protein, alpha 1): involved in, IEA; ISO
- Mmrn2 (multimerin 2): involved in, IEA; ISO

Further genes annotated to more specific terms (40):
Grem1 Hoxb7 Vegfa Fgf2 Egf Wnt2b Alox12 Abl1 Mdk Pax8 Ar Pax2 Itgax Gdnf Lcn2 Pik3cd Wnt4 Pdgfra Sox8 Lif Lgr4 Six1 Lbx2 Lhx1 Wnt5b
Agtr2 Stox1 Agt Sox9 Agtr1b Nog Six4 Maged1 Tgfb1 Sirt6 Gata3 Smo Sall1 Agtr1a Ctnnb1

GO term: positive regulation of morphogenesis of an epithelium
Any process that activates or increases the frequency, rate or extent of morphogenesis of an epithelium.
Identifier: GO:1905332
Synonyms: positive regulation of epithelium morphogenesis; up regulation of epithelium morphogenesis; up regulation of morphogenesis of an epithelium; up-regulation of epithelium morphogenesis; up-regulation of morphogenesis of an epithelium; upregulation of epithelium morphogenesis
Parent terms: is a positive regulation of developmental process; is a regulation of morphogenesis of an epithelium
Regulates: positively regulates morphogenesis of an epithelium
Child terms with annotated genes: prostate induction (1); positive regulation of branching involved in lung morphogenesis (3); renal vesicle induction (3); positive regulation of mesenchymal to epithelial transition involved in metanephros morphogenesis (4); positive regulation of branching involved in ureteric bud morphogenesis (22); positive regulation of convergent extension involved in gastrulation (2); positive regulation of otic vesicle morphogenesis (1); positive regulation of epithelial tube formation (9); positive regulation of blood vessel branching (6); positive regulation of endothelial tube morphogenesis (3)
